# voltage-gated potassium channel activity involved in atrial cardiac muscle cell action potential repolarization (GO:0086089)

Organism: Homo sapiens
Source: miEAA, GO Annotations indirect mature

microRNAs (58):
hsa-miR-1249-5p hsa-miR-1277-5p hsa-miR-129-5p hsa-miR-1321 hsa-miR-133a-3p hsa-miR-143-3p hsa-miR-149-3p hsa-miR-190a-3p hsa-miR-2115-3p hsa-miR-214-5p hsa-miR-223-5p hsa-miR-24-3p hsa-miR-26b-5p hsa-miR-297 hsa-miR-329-3p hsa-miR-361-5p hsa-miR-362-3p hsa-miR-3664-3p hsa-miR-374a-3p hsa-miR-3924 hsa-miR-3941 hsa-miR-4284 hsa-miR-4433a-3p hsa-miR-4433b-3p hsa-miR-4510
hsa-miR-4708-5p hsa-miR-4728-5p hsa-miR-4739 hsa-miR-4756-5p hsa-miR-4768-3p hsa-miR-4770 hsa-miR-488-3p hsa-miR-5011-5p hsa-miR-510-5p hsa-miR-511-3p hsa-miR-512-5p hsa-miR-567 hsa-miR-5681a hsa-miR-5690 hsa-miR-603 hsa-miR-6088 hsa-miR-6127 hsa-miR-6129 hsa-miR-6130 hsa-miR-6133 hsa-miR-6514-3p hsa-miR-6730-5p hsa-miR-6785-5p hsa-miR-6797-5p hsa-miR-6811-3p
hsa-miR-6821-5p hsa-miR-6847-3p hsa-miR-6867-5p hsa-miR-6883-5p hsa-miR-7106-5p hsa-miR-766-5p hsa-miR-7977 hsa-miR-8485
